GO term: male germ-line sex determination
Species: Sus scrofa
Database: Gene Ontology annotations
Description: The determination of sex and sexual phenotype in a male organism's germ line.
Identifier: GO:0019100
Parent terms: is a primary sex determination, germ-line; is a germ-line sex determination; is a male sex determination
Aspect: biological process
Evidence codes: ISS sequence or structural similarity

Genes annotated directly (1):
- SOX9 (SRY-box transcription factor 9): involved in, ISS
